increased susceptibility to viral infection
Mus musculus (genes given as human orthologs), Harmonizome dataset MPO Gene-Phenotype Associations

greater likelihood that an organism will develop ill effects from a viral infection or from components of or toxins produced by a virus (Mammalian Phenotype Ontology, MP_0002418)

Link: http://www.informatics.jax.org/searches/Phat.cgi?id=MP:0002418
Set type: phenotype
Association: gene-phenotype associations from phenotyping studies of knockout mice
Measurement: association by various assays depending on phenotype

Genes (101):
PYCARD, FLT3, FAS, TLR9, IRF1, XPR1, IFIT2, IRF9, SELENOK, TYK2, MSR1, LTA, ILF3, CD4, IFNAR1, IRF4, PSMB9, MST1R, IGHM, LYST, IFNGR1, IL2, IFNB1, CCR6, STAT1,
STING1, IL6, AP3B1, MAVS, RIGI, TLR3, PIK3CG, IL15, SLAMF1, ADAR, CD14, KCNJ8, IFIT1B, IFIH1, CD8A, CXCR2, RAB27A, RELB, EIF2AK4, DICER1, RNASEL, IFNG, NFE2, MMP9, SAMD9L,
UNC13D, BST2, CD207, TLR4, EIF2AK2, NCR1, STAT2, IFITM3, MX1, FASLG, HPS5, TYROBP, GZMM, PLCG2, BCL2L12, DHX58, SFN, IRF3, PRF1, FOXN1, ARHGEF2, SFTPD, NLRX1, UNC93B1, IFNAR2,
IFNE, ATF2, IRF7, TNF, CGAS, HLA-E, SH2D1A, AIM2, CXCR4, PPM1D, CD70, DTNBP1, STX11, IKBKE, TICAM1, SAMHD1, SFTPA1, SARM1, SERPINB9, APOBEC3B, CXCL10, IRF8, MYD88, IL34, MBTPS1,
CCR2
